Gastric duplication cysts
Homo sapiens, Enrichr library Rare Diseases AutoRIF ARCHS4 Predictions

Set type: genes associated with a disease
Resource: https://amp.pharm.mssm.edu/geneshot/

Genes (200):
A1BG, A1CF, ABCB11, ACOT12, ACSM2A, ACSM2B, ACSM5, ADH1A, ADH1C, ADH4, ADH6, AFM, AGXT, AGXT2, AK2, AKR1C4, ALB, ANAPC1, ANG, ANGPTL3, AOX1, APCS, APOA5, APOF, ARG1,
BCOR, BHMT2, BLTP2, C3P1, C4A, C4BPA, C6, C8A, C8B, C9, CAD, CFH, CFHR2, CFHR3, CFHR4, CFHR5, CNOT1, CPB2, CPNE8, CPSF1, CPT1A, CYP2A6, CYP2B6, CYP2C8, CYP2C9,
CYP2E1, CYP4A11, CYP4A22, CYP8B1, DDI2, DDX11, DHX37, DIDO1, DPYS, EEF2, EHHADH, EIF3B, EIF4G1, ELL2, EPCAM, ESYT1, F11, F9, FANCI, FCN2, FGA, FGB, FGG, FGL1, FMO3,
FTCD, GANAB, GC, GCG, GCN1, GLS, GYS2, HAO1, HAO2, HCFC1, HGFAC, HMGCS2, HNF4A, HNRNPL, HNRNPU, HNRNPUL1, HPD, HPR, HPX, HSD17B6, HUWE1, ILF3, INCENP, ITIH1, ITIH4,
KDM5C, KHSRP, KNG1, LARP1, LMNB1, LPA, LRBA, LRP5, LRPPRC, MACROH2A1, MAN1A1, MAT1A, MAZ, MBL2, MCM2, MCM4, MCM7, MDN1, MLEC, MLXIPL, MTHFD1, MTND4P20, MYB, MYH14, MYO19,
MYO1D, NAA20, NAT2, NCAPG2, NR1I2, NSD2, NUP153, NUP205, NUP210, OIT3, ORM1, ORM2, OSBP, PAH, PCK1, PCSK2, PDS5A, PEMT, PGLYRP2, PIEZO1, PLG, PLGLB2, POLD1, POM121, PRKDC,
PRPF8, PRRC2A, PTBP1, RANBP2, RCC2, RFWD3, RIN2, RNASE4, RP5-966M1.6, RREB1, SAA4, SCG5, SEC16B, SERPINA10, SERPINC1, SF3B3, SFPQ, SHMT1, SLC22A1, SLC25A15, SLC25A47, SLC27A2, SLC2A2, SLC38A4, SLC7A2,
SLCO1B1, SMARCD1, SMG5, SNRNP200, SRCAP, SSRP1, TAF15, TAT, TDO2, TFR2, TM4SF4, TMEM176B, TRIM28, TRRAP, TTR, U2AF2, UBR4, UGT1A10, UGT1A3, UGT1A4, UGT2B4, UGT2B7, URB1, UROC1, VARS1
